Organism: Homo sapiens
Source: Harmonizome dataset GeneRIF Biological Term Annotations
Set type: biological term
Association: gene-biological term associations from literature-supported statements describing functions of genes
Measurement: association by literature curation

Genes (2):
- BMAL2 (basic helix-loop-helix ARNT like 2)
- PER3 (period circadian regulator 3)

Gene set: arntl2
aryl hydrocarbon receptor nuclear translocator-like 2. This gene encodes a basic helix-loop-helix transcription factor belonging to the PAS (PER, ARNT, SIM) superfamily. The PAS proteins play important roles in adaptation to low atmospheric and cellular oxygen levels, exposure to certain environmental pollutants, and diurnal oscillations in light and temperature. This protein forms a transcriptionally active heterodimer with the circadian CLOCK protein, the structurally related MOP4, and hypoxia-inducible factors, such as HIF1alpha. Consistent with its role as a biologically relevant partner of circadian and hypoxia factors, this protein is coexpressed in regions of the brain such as the thalamus, hypothalamus, and amygdala. Alternatively spliced transcript variants encoding different isoforms have been described for this gene. [provided by RefSeq, Oct 2011] (NCBI Entrez Gene Database, 56938)
